Organism: Caenorhabditis elegans
Source: WormEnrichr library GO Biological Process AutoRIF Predicted zscore
Set type: genes predicted for the term from their co-expression with genes already linked to it

Genes (200):
vps-50, pdzd-8, pmk-2, F28C1.3, pqn-59, daf-3, C05E11.3, drap-1, nosr-1, mtm-5, sam-10, rpm-1, phac-1, daf-8, plx-1, sup-37, cyk-1, pqn-53, unc-40, lat-1, toca-1, madd-2, klc-2, pxf-1, gei-8,
tbc-1, mig-38, ncx-3, nsy-1, bath-44, dct-1, dpy-21, cbp-1, spc-1, pha-4, cit-1.2, piki-1, csk-1, mnk-1, snx-27, unc-16, unc-84, lin-45, K09F5.6, tol-1, wnk-1, pkn-1, unc-34, rin-1, nfyb-1,
pmk-3, F53A2.9, cnt-2, magi-1, unc-108, maco-1, kal-1, epn-1, M01B2.10, trpp-9, nhr-49, ceh-58, egl-27, T28B11.1, coh-1, sel-5, ddr-2, pqn-41, wdfy-3, pis-1, adm-2, M01B12.4, unc-70, spk-1, ptp-3,
ZC443.3, fzr-1, syd-2, ldb-1, nra-3, efn-4, F18H3.4, skr-19, mtm-6, ogt-1, T10D4.6, Y43F8C.3, hmr-1, nhl-3, clp-4, hmp-1, bltp-3B, ipla-6, dpy-27, frl-1, nhr-20, vab-1, tam-1, ehs-1, ten-1,
F33G12.6, sax-3, sor-1, ncl-1, sax-1, cbpl-1, Y39G10AR.11, daf-1, vhp-1, ksr-1, skr-21, gid-2, F20C5.6, ulp-4, lin-59, daf-19, oga-1, let-526, cdc-14, pac-1, F53C11.5, atf-7, ain-2, lsy-22, Y32H12A.8,
tres-1, lrp-2, Y50D7A.8, K10C3.4, xpo-1, ing-3, mel-11, F46H5.4, hpk-1, mig-22, tex-2, T26C12.3, sqst-1, unc-33, nhl-2, sel-8, dlg-1, F36D4.5, rrf-2, zfp-1, F26F12.3, C33A11.2, swan-2, daf-2, cam-1,
soem-1, epc-1, pxd-1, sek-1, T28B8.1, dip-2, M02E1.1, miz-1, dcp-66, gex-2, ebax-1, ipla-2, apb-1, nhr-243, vab-3, K09F6.10, lgl-1, cls-3, lst-6, vps-32.1, atg-2, F38B7.3, nhr-4, emb-30, olrn-1,
set-16, baz-2, rbr-2, C06B8.7, chd-7, afd-1, mtm-3, rig-1, rig-4, sax-7, mbk-2, R04E5.8, nlr-1, rbc-1, F54B11.5, F40B5.2, sma-9, cpt-1, epg-7, K09F6.9, dsh-1, grk-1, bet-1, unc-26, mig-10

Gene set: phagocytosis, engulfment (GO:0006911)
